Organism: Mus musculus
Source: miEAA, GO Annotations indirect mature

microRNAs (37):
mmu-miR-149-5p, mmu-miR-20a-5p, mmu-miR-193b-3p, mmu-let-7b-5p, mmu-miR-206-3p, mmu-miR-7013-3p, mmu-miR-743b-3p, mmu-miR-136-5p, mmu-miR-6984-3p, mmu-miR-6964-3p, mmu-miR-467f, mmu-miR-221-3p, mmu-miR-17-5p, mmu-miR-1896, mmu-miR-324-3p, mmu-miR-222-3p, mmu-miR-1195, mmu-miR-216b-5p, mmu-miR-743a-3p, mmu-miR-124-3p, mmu-miR-7115-3p, mmu-miR-669c-3p, mmu-miR-1199-5p, mmu-miR-5135, mmu-miR-34a-5p,
mmu-miR-470-5p, mmu-miR-34b-5p, mmu-miR-1a-3p, mmu-miR-24-3p, mmu-miR-3089-5p, mmu-miR-122-5p, mmu-miR-26a-1-3p, mmu-miR-409-5p, mmu-miR-466q, mmu-miR-106b-5p, mmu-miR-9-5p, mmu-miR-466f-3p

microRNA set: programmed cell death (GO:0012501)
